Organism: Caenorhabditis elegans
Source: Gene Ontology annotations
Aspect: biological process
Evidence codes: IBA biological aspect of ancestor; IEA electronic annotation

Genes annotated directly (2):
- iars-1 (Isoleucine--tRNA ligase, cytoplasmic): involved in, IEA; IBA
- iars-2 (isoleucine--tRNA ligase): involved in, IEA; IBA

GO term: isoleucyl-tRNA aminoacylation
The process of coupling isoleucine to isoleucyl-tRNA, catalyzed by isoleucyl-tRNA synthetase. The isoleucyl-tRNA synthetase is a class-I synthetase. The activated amino acid is transferred to the 2'-OH group of a isoleucine-accetping tRNA. The 2'-O-aminoacyl-tRNA will ultimately migrate to the 3' position via transesterification.
Identifier: GO:0006428
Parent terms: is a tRNA aminoacylation for protein translation
